Organism: Mus musculus
Source: Gene Ontology annotations
Aspect: biological process
Evidence codes: IBA biological aspect of ancestor; IDA direct assay

Genes annotated directly (1):
- Slc28a3 (solute carrier family 28 (sodium-coupled nucleoside transporter), member 3): acts upstream of or within, IDA PMID:11032837 | involved in, IBA

Further genes annotated to more specific terms (6):
Slc28a1, Slc28a2, Slc28a2b, Slc29a1, Slc29a2, Slc29a3

GO term: pyrimidine nucleoside transport
The directed movement of a pyrimidine nucleoside, a pyrimidine base covalently bonded to a ribose or deoxyribose sugar, into, out of or within a cell, or between cells, by means of some agent such as a transporter or pore.
Identifier: GO:0015864
Parent terms: is a nucleoside transport
Child terms with annotated genes: cytidine transport (4); uridine transmembrane transport (7)
